Kinase: NEK2 (NIMA related kinase 2)
Species: Homo sapiens
Database: KEA3, STRING library
Content: functional partners from STRING

Associated proteins (1334):
A1BG-AS1, AATF, ABCB1, ABCC1, ABCC10, ABCG2, ACTB, ACTR1A, ADAP1, ADAP2, ADCK2, ADCY1, ADCY10, ADCY2, ADCY3, ADCY4, ADCY5, ADCY6, ADCY7, ADCY8, ADCY9, AFG2A, AFP, AHI1, AJUBA,
AKAP13, AKAP9, AKR1D1, AKT1, AKT2, AKT3, ALB, ALDH1A1, ALK, ALMS1, ALS2, ANAPC1, ANAPC10, ANAPC11, ANAPC13, ANAPC15, ANAPC16, ANAPC2, ANAPC4, ANAPC5, ANAPC7, ANK1, ANK2, ANK3, ANKRD27,
ANKRD44, ANKRD45, ANKS3, ANKS6, ANLN, ANXA5, APBA2, APP, AREL1, ARF4, ARHGAP1, ARHGAP11A, ARHGAP11B, ARHGAP6, ARHGAP8, ARHGEF1, ARHGEF11, ARHGEF12, ARHGEF15, ARHGEF16, ARHGEF18, ARHGEF19, ARHGEF2, ARHGEF26, ARHGEF28,
ARHGEF3, ARHGEF35, ARHGEF39, ARHGEF4, ARHGEF5, ARL1, ARL10, ARL13B, ARL16, ARL8A, ARL8B, ASF1A, ASF1B, ASPM, ATAD2, ATAD2B, ATAD5, ATF7IP2, ATM, ATP6V1C1, ATP7A, ATP7B, ATRX, AUNIP, AURKA,
AURKB, AURKC, AXIN1, AXIN2, B3GLCT, B9D1, B9D2, BARD1, BCL9L, BFSP2, BICD2, BIRC5, BLK, BLM, BLOC1S2, BMP2, BMPR1A, BORA, BRCA1, BRCA2, BRIP1, BRSK2, BTK, BTRC, BUB1,
BUB1B, BUB3, C1GALT1, C1GALT1C1, C2CD3, CA6, CACUL1, CAMK1, CAMK1D, CAMK1G, CAMK2A, CAMK2D, CAMK2G, CAMK4, CAMSAP2, CAMSAP3, CAP1, CAP2, CASK, CASP3, CAT, CAV1, CAV2, CBX3, CC2D1A,
CC2D2A, CCDC9, CCNA1, CCNA2, CCNB1, CCNB2, CCNB3, CCNC, CCND1, CCND2, CCNE1, CCNE2, CCNF, CCP110, CD34, CD46, CD82, CD8A, CDC14A, CDC16, CDC20, CDC20B, CDC23, CDC25A, CDC25B,
CDC25C, CDC26, CDC27, CDC42, CDC45, CDC6, CDC7, CDCA2, CDCA3, CDCA5, CDCA7, CDCA8, CDH1, CDH17, CDH2, CDH3, CDK1, CDK10, CDK11A, CDK11B, CDK12, CDK13, CDK14, CDK15, CDK16,
CDK17, CDK18, CDK2, CDK3, CDK4, CDK5, CDK5RAP2, CDK6, CDKL1, CDKL2, CDKL4, CDKN1A, CDKN1B, CDKN2A, CDKN2B, CDKN2C, CDKN3, CDT1, CENPA, CENPB, CENPE, CENPF, CENPH, CENPI, CENPK,
CENPL, CENPM, CENPN, CENPO, CENPQ, CENPS, CENPT, CENPU, CENPW, CEP120, CEP131, CEP135, CEP152, CEP162, CEP164, CEP170, CEP192, CEP250, CEP290, CEP41, CEP43, CEP55, CEP57, CEP63, CEP68,
CEP70, CEP72, CEP76, CEP78, CEP83, CEP85, CEP89, CEP97, CERKL, CETN1, CETN2, CETN3, CFAP97, CHAF1A, CHAF1B, CHCT1, CHD1, CHD6, CHD7, CHD8, CHD9, CHEK1, CHEK2, CHM, CHML,
CHRFAM7A, CHRNA7, CIMAP3, CIP2A, CIT, CKAP2, CKAP2L, CKAP5, CKS1B, CKS2, CLASP1, CLASP2, CLEC4C, CLK4, CLSPN, CNBD2, CNKSR1, CNKSR2, CNKSR3, CNOT1, CNTLN, CNTRL, CNTROB, COG1, COL11A1,
COPB1, CPAP, CPLANE2, CREB1, CROCC, CSK, CSN2, CSN3, CSNK1A1, CSNK1D, CSNK1E, CSNK2A1, CSNK2A2, CSTF2, CTNNA1, CTNNA2, CTNNA3, CTNNB1, CTSV, CTTN, CUEDC2, CUL1, CUL3, CYP11A1, CYP19A1,
DAB2IP, DAPK2, DAPK3, DARS2, DBF4, DBT, DCAF10, DCTN1, DCTN2, DCTN3, DDIAS, DDX39A, DDX6, DEPDC1, DEPDC1B, DGAT1, DHFR, DIAPH3, DIRAS1, DIRAS2, DIRAS3, DKK1, DLG4, DLGAP5, DNA2,
DNAH1, DNAH10, DNAH5, DNAH7, DNAH8, DNAH9, DNAI4, DNAJB13, DNAJC2, DNAJC9, DNMT3B, DONSON, DPH5, DPP9, DR1, DSCC1, DSN1, DTD1, DTL, DTYMK, DUT, DYNC1H1, DYNC1I2, DYNLL1, DYNLT1,
DYRK1A, DYRK1B, DYRK2, DYRK3, E2F1, E2F2, E2F3, E2F4, E2F7, E2F8, EBNA1BP2, ECT2, EDAR, EFCAB11, EFHC1, EFNB1, EGF, EIF2B3, EIF2B5, ELAVL1, ELAVL2, ELAVL3, ELAVL4, EME1, ENKUR,
ENO1, ENPP6, EPHB2, EPHB3, EPRS1, ERAS, ERCC6L, ESCO1, ESCO2, ESPL1, ESR1, ETV3, EXO1, EXOSC8, EZH2, FADS1, FADS2, FADS3, FAM111B, FANCA, FANCB, FANCD2, FANCG, FANCI, FAU,
FBF1, FBXL20, FBXO43, FBXO5, FDX1, FEN1, FGD1, FGD2, FGD3, FGD4, FHL1, FIGNL1, FIRRM, FOS, FOSB, FOXM1, FRY, FRYL, FYN, FZR1, G0S2, G2E3, GADD45A, GADD45B, GALNT11,
GAPDH, GAPDHS, GAPVD1, GARS1, GART, GAS7, GBE1, GDI1, GDI2, GEM, GEN1, GGH, GGNBP2, GINS1, GINS2, GINS4, GLCE, GLIPR2, GLRX5, GMCL1, GMNN, GMPPA, GMPPB, GMPS, GPR137B,
GPR160, GPR37L1, GPR88, GPSM2, GRIN1, GSK3A, GSK3B, GSTCD, GSTM3, GTSE1, GUCA1A, GUCY1A1, GUCY1A2, GUCY1B1, GUCY2C, GUCY2D, GUCY2F, H2AC18, H2AC20, H2AX, H2AZ1, H2AZ2, H2BC21, H3-7, HACE1,
HASPIN, HAT1, HAUS1, HAUS2, HAUS3, HAUS4, HAUS5, HAUS6, HAUS7, HAUS8, HCK, HDAC6, HDIP1, HECTD3, HELLS, HINFP, HIRA, HJURP, HMGA2, HMGB2, HMGB3, HMGCLL1, HMMR, HNRNPA1, HNRNPA1L2,
HNRNPA2B1, HNRNPAB, HNRNPC, HNRNPDL, HOXB13, HOXB4, HOXC10, HRAS, HS3ST1, HS3ST2, HS3ST3A1, HS3ST3B1, HS3ST4, HS3ST5, HS3ST6, HSP90AA1, HSPA4, HSPA4L, HSPA5, HSPH1, HUWE1, IFNG, IFT172, IFT88, IGF2BP1,
IGF2BP3, IGSF21, IL10, IL17RB, IL2, IL2RG, INCENP, INPP5E, INS, INSRR, IPCEF1, IQCB1, IQGAP3, IRAK4, ISCU, ISG15, ITGB3BP, ITPKB, ITSN1, ITSN2, KAT5, KCNH1, KCNH5, KCNS3, KCTD17,
KIAA0586, KIF11, KIF12, KIF14, KIF15, KIF17, KIF18A, KIF18B, KIF20A, KIF20B, KIF22, KIF23, KIF24, KIF25, KIF2A, KIF2B, KIF2C, KIF4A, KIF4B, KIFC1, KIFC2, KIFC3, KLHL10, KLHL18, KLHL21,
KLHL22, KNL1, KNSTRN, KNTC1, KPNA2, KPNA7, KRAS, LAMB1, LATS1, LATS2, LCK, LCMT1, LCMT2, LEF1, LIG1, LIG3, LIG4, LIMCH1, LIMK2, LIN37, LIN54, LIN9, LMNA, LMNB1, LMNB2,
LPGAT1, LRIG3, LRR1, LRRC39, LRRC45, LRRK2, LTK, LTO1, LYN, MAD1L1, MAD2L1, MAGI3, MALRD1, MAMDC4, MAP2K1, MAP2K2, MAP2K3, MAP2K4, MAP2K5, MAP2K6, MAP2K7, MAP3K8, MAP3K9, MAP4, MAPK1,
MAPK11, MAPK12, MAPK13, MAPK14, MAPK15, MAPK3, MAPK4, MAPK6, MAPK7, MAPK8, MAPK9, MAPKAPK2, MAPKAPK3, MAPKAPK5, MAPRE1, MARCHF11, MARK2, MARK4, MAST1, MAST2, MASTL, MBP, MCM10, MCM2, MCM3,
MCM4, MCM5, MCM6, MCM7, MCM8, MCPH1, MCRS1, MDM2, MEI1, MEIG1, MELK, MET, MGAM, MIS18A, MIS18BP1, MITF, MKI67, MKNK2, MKS1, MMP2, MMS22L, MND1, MOS, MPHOSPH9, MPI,
MPP1, MPP2, MPP3, MPP4, MPP7, MRAS, MRE11, MRPL38, MRRF, MSH2, MSH6, MSI2, MST1R, MTFR2, MTOR, MXD3, MYBL2, MYC, MYCT1, MYLK4, MYO10, MYO19, MYO7A, MYO7B, MYT1,
MZT1, MZT2A, MZT2B, NASP, NCAPD2, NCAPD3, NCAPG, NCAPG2, NCAPH, NDC1, NDC80, NDE1, NDEL1, NDST4, NECAB3, NEDD1, NEDD8, NEDD9, NEIL3, NEK1, NEK10, NEK11, NEK3, NEK4, NEK6,
NEK7, NEK8, NEK9, NET1, NFATC3, NFKBIA, NGEF, NIM1K, NIN, NINL, NIPBL, NKAPL, NMD3, NME5, NME7, NMRK1, NMU, NOG, NOTCH1, NPHP1, NPHP4, NPM1, NPR1, NPR2, NPR3,
NR5A1, NRAS, NSD2, NTRK1, NUF2, NUMA1, NUP133, NUP155, NUP188, NUP37, NUP43, NUP98, NUSAP1, OASL, ODF2, OFD1, OIP5, OPTN, OR2L8, OR5H2, OR5H6, ORC1, ORC2, ORC6, OSR2,
OXSR1, PAAF1, PAFAH1B1, PAFAH1B2, PAFAH1B3, PAICS, PAK1, PAK2, PAK3, PAK4, PALS1, PALS2, PARPBP, PARS2, PASK, PBK, PCARE, PCLAF, PCM1, PCNA, PCNT, PDE10A, PDE11A, PDE2A, PDE4A,
PDE4B, PDE4C, PDE4D, PDE4DIP, PDE5A, PDE6A, PDE6B, PDE6C, PDE7A, PDE7B, PDE9A, PDIK1L, PDLIM3, PDPK1, PDS5A, PEAK1, PEBP1, PEBP4, PFDN5, PGK1, PGM3, PGR, PHC3, PHF21A, PHF7,
PHKG1, PHKG2, PHLPP1, PHLPP2, PI4K2A, PI4K2B, PIF1, PIGB, PIK3C3, PIK3CA, PIM1, PIM2, PIM3, PIMREG, PKDREJ, PKM, PKMYT1, PLEKHG5, PLEKHG6, PLEKHG7, PLK1, PLK2, PLK4, PMCH, PNCK,
PNPLA6, PNPLA7, POC1A, POC1B, POC5, POLA1, POLA2, POLD1, POLD2, POLE, POLE2, POLQ, POLR2I, POU5F1, PPA1, PPA2, PPFIA1, PPM1D, PPM1G, PPP1CA, PPP1CC, PPP1R12C, PPP1R16B, PPP1R2, PPP1R42,
PPP1R7, PPP1R8, PPP2CA, PPP2R1A, PPP2R5A, PPP2R5E, PRC1, PRIM1, PRIM2, PRKAA1, PRKAA2, PRKACA, PRKACB, PRKACG, PRKAR1A, PRKAR1B, PRKAR2A, PRKAR2B, PRKDC, PRKG2, PRKN, PRKX, PRM2, PRMT2, PRR11,
PRR5, PSEN1, PSKH1, PSKH2, PSMC2, PSMC3IP, PSMC4, PSMD1, PSMG2, PSRC1, PTEN, PTK2, PTK2B, PTK6, PTPRD, PTTG1, PTTG2, PYROXD2, RAB11A, RAB12, RAB3IP, RAB7A, RAB7B, RAB8A, RAB9A,
RAB9B, RABGEF1, RACGAP1, RAD21, RAD51, RAD51AP1, RAD51C, RAD54B, RAD54L, RAG2, RAI14, RALA, RALB, RALGPS1, RALGPS2, RANBP1, RANBP10, RANBP9, RAP1A, RAP1B, RAP2A, RAP2B, RAP2C, RAPGEF1, RASA1,
RASAL2, RASAL3, RASD1, RASD2, RASGEF1B, RASGRF1, RASGRF2, RASGRP1, RASGRP2, RASGRP3, RASGRP4, RASL10A, RASL10B, RASL11A, RASL11B, RASL12, RB1, RBBP4, RBBP6, RBBP7, RBL1, RBL2, RBM28, RCC1, RCC1L,
RCC2, RCOR3, RD3, RDM1, RECQL4, REEP4, REM1, REM2, RERG, RERGL, REV3L, RFC3, RFC4, RFC5, RHAG, RHBG, RHCG, RHEB, RHEBL1, RHNO1, RHOA, RHOB, RHOD, RHOT2, RICTOR,
RIOK2, RIPK3, RIPK4, RIT1, RIT2, RITA1, RMI2, RNASEH2A, RNASEL, RND3, RNF111, ROPN1L, ROS1, RPA3, RPGR, RPGRIP1L, RPS27A, RPS6KA3, RPS6KB1, RPS6KB2, RRAD, RRAS, RRAS2, RRM1, RRM2,
RRM2B, RSPH1, RSPO1, RUFY1, RUMY1, RUMY2, RUMY3, RUMY4, RUVBL2, S100A8, SAC3D1, SACK1D, SASS6, SAV1, SCLT1, SDC1, SDC3, SDCCAG8, SEC24C, SEC24D, SEPTIN2, SETD1A, SETD1B, SFI1, SGK1,
SGK2, SGK3, SGO1, SGO2, SHANK1, SHANK2, SHCBP1, SHH, SHPK, SINHCAF, SKA1, SKA2, SKA3, SKP1, SKP2, SLAIN2, SLC25A25, SLC25A6, SLC30A1, SLC30A10, SLC30A7, SLC39A1, SLC39A10, SLC39A11, SLC39A2,
SLC39A3, SLC39A6, SLC6A1, SLC6A11, SLC6A12, SLC6A13, SLC6A14, SLC6A15, SLC6A16, SLC6A17, SLC6A18, SLC6A19, SLC6A2, SLC6A20, SLC6A3, SLC6A4, SLC6A5, SLC6A6, SLC6A7, SLC6A8, SLC6A9, SLC9C2, SLF1, SMAP1, SMAP2,
SMARCA2, SMARCA4, SMC1A, SMC2, SMC4, SMG1, SOD3, SORBS2, SOS1, SOS2, SP8, SPAG5, SPC24, SPC25, SPDL1, SPOUT1, SPRYD3, SRC, SRP14, SRP9, SRPK1, SRSF1, SRSF2, SSNA1, SSUH2,
STAG2, STARD9, STAT1, STAT2, STAT3, STAT4, STAT5A, STAT5B, STAT6, STIL, STK11, STK16, STK17A, STK17B, STK24, STK25, STK26, STK3, STK31, STK32A, STK32B, STK32C, STK33, STK39, STK4,
STMN1, STYXL1, SUGT1, SYCE3, SYN1, SYNGAP1, TACC3, TAF2, TAF5, TAF5L, TAOK1, TBCE, TBP, TBPL1, TBPL2, TCEAL1, TCEAL9, TCF19, TCF4, TCF7, TCF7L2, TCP10L3, TCTN1, TCTN2, TCTN3,
TEDC2, TEKT3, TEKT4, TEN1-CDK3, TERF1, TERT, TFDP1, TGFBR2, TICRR, TIMELESS, TIPIN, TK1, TLN1, TLN2, TLNRD1, TM2D1, TM2D2, TM2D3, TMCO4, TMEM183A, TMEM216, TMEM67, TMEM87B, TMPO, TNFRSF11B,
TNKS, TNKS2, TNNT1, TOGARAM1, TOP2A, TOP2B, TOP3A, TOP3B, TOPBP1, TP53, TPRA1, TPX2, TRA2B, TRAIP, TRIB3, TRIM59, TRIP12, TRIP13, TROAP, TRRAP, TSSK1B, TSSK2, TSSK3, TSSK4, TSSK6,
TTBK1, TTBK2, TTC21B, TTF2, TTK, TTLL9, TUBA1A, TUBA1C, TUBA4A, TUBB, TUBB4A, TUBB4B, TUBG1, TUBG2, TUBGCP2, TUBGCP3, TUBGCP4, TUBGCP5, TUBGCP6, TYMS, UAP1, UAP1L1, UBA1, UBA52, UBB,
UBBP4, UBC, UBD, UBE2C, UBE2D1, UBE2D2, UBE2E1, UBE2K, UBE2S, UBE2T, UBE3A, UBL4A, UBL4B, UBR4, UBXN7, UCHL5, UGP2, UHRF1, UHRF2, UNC79, UNG, USH2A, USP1, USP10, USP33,
USP44, VCP, VDAC1, VDR, VPS18, VPS33A, VPS33B, VRK1, VRK2, VRK3, WDHD1, WDR3, WDR59, WDR73, WDR76, WDTC1, WEE1, WHRN, WNT16, WNT3A, WNT4, WNT9A, WRN, XPO1, XRCC6,
YWHAE, YWHAG, YWHAZ, ZFAND4, ZFP1, ZNF124, ZW10, ZWILCH, ZWINT
